Organism: Danio rerio
Source: ZFIN single-gene phenotypes, by affected structure or process
Aspect: biological process

Genes whose perturbation gives this phenotype (8):
- cyp26c1 (cytochrome P450 family 26 subfamily C member 1): (disrupted) AB/TL + MO4-cyp26c1 ZDB-PUB-161120-4
- lepa (leptin a): (arrested) WT + MO2-lepa ZDB-PUB-120802-10
- hoxb1b (homeobox B1b): (disrupted) hoxb1b<b1219/b1219> (AB) ZDB-PUB-130118-4
- dlx3b (distal-less homeobox 3b): (process quality) WT + MO5-dlx3b ZDB-PUB-020701-7; (process quality) WT + MO2-dlx3b ZDB-PUB-020701-7
- rbm24a (RNA binding motif protein 24a): (delayed) rbm24a<sdu28/sdu28> ZDB-PUB-201011-7
- foxi1 (forkhead box i1): (process quality) foxi1<hi3747Tg> ZDB-PUB-030425-24; (disrupted) WT + MO2-foxi1 ZDB-PUB-030606-1; (disrupted) foxi1<em1/em1> ZDB-PUB-030606-1
- gsc (goosecoid): (process quality) gsc<x59/x59> ZDB-PUB-161030-12
- myo1d (myosin 1D): (decreased process quality) myo1d<pt31a/pt31a> ZDB-PUB-180825-4; (decreased process quality) myo1d<pt31a/pt31a>; pt21Tg ZDB-PUB-180825-4

Further genes annotated to more specific terms (10):
cep290 crbn cul4a eya1 fgf3 fgf8a mib1 pax8 s1pr2 sparc

Phenotype: otic vesicle development
The process whose specific outcome is the progression of the otic vesicle over time, from its formation to the mature structure. The otic vesicle is a transient embryonic structure formed during development of the vertebrate inner ear.
Identifier: GO:0071599
Parent terms: is a sensory organ development; is a tube development; is a inner ear development; is a epithelium development
Child terms with annotated genes: otic vesicle morphogenesis (11)
